# Childhood Giant Cell Glioblastoma

Organism: Homo sapiens
Source: Harmonizome dataset DisGeNET Gene-Disease Associations
Set type: disease
Association: gene-disease associations curated from genetic association studies
Measurement: genetic association by data aggregation from genome-wide association and other genetic association studies

Genes (12):
TP53, POLE, IDH1, SOD1, PTEN, IDH2, MGMT, BUB1, AURKB, OLIG2, BRAF, SETD2

Link: https://www.disgenet.org/browser/0/1/0/C3899659
